Drugs and their targets in the Therapeutic Target Database (DSigDB)
Organism: Homo sapiens

CHEMBL188270: inhibitor of HDAC4, HDAC2, HDAC6
CHEMBL127328: inhibitor of HDAC4, HDAC2, HDAC6
CHEMBL332246: inhibitor of HDAC4, HDAC2, HDAC6
CHEMBL324126: inhibitor of HDAC4, HDAC2, HDAC6
CHEMBL112364: inhibitor of HDAC4, HDAC2, HDAC6
CHEMBL143734: inhibitor of HDAC4, HDAC2, HDAC6
9,9,9-Trifluoro-8-Oxo-N-Phenylnonanamide: inhibitor of HDAC4, HDAC2, HDAC6
CHEMBL193959: inhibitor of HDAC4, HDAC2, HDAC6
CHEMBL167455: inhibitor of HDAC4, HDAC2, HDAC6
CHEMBL112311: inhibitor of HDAC4, HDAC2, HDAC6
CHEMBL271677: inhibitor of HDAC4, HDAC2, HDAC6
CHEMBL126465: inhibitor of HDAC4, HDAC2, HDAC6
CHEMBL84288: inhibitor of HDAC4, HDAC2, HDAC6
AGN-PC-074ZFA: inhibitor of HDAC4, HDAC2, HDAC6
CHEMBL178779: inhibitor of HDAC4, HDAC2, HDAC6
CHEMBL326529: inhibitor of HDAC4, HDAC2, HDAC6
CHEMBL57107: inhibitor of HDAC4, HDAC2, HDAC6
CHEMBL326433: inhibitor of HDAC4, HDAC2, HDAC6
CHEMBL189929: inhibitor of HDAC4, HDAC2, HDAC6
CHEMBL112234: inhibitor of HDAC4, HDAC2, HDAC6
CHEMBL356824: inhibitor of HDAC4, HDAC2, HDAC6
CHEMBL109654: inhibitor of HDAC4, HDAC2, HDAC6
CHEMBL402341: inhibitor of HDAC4, HDAC2, HDAC6
CHEMBL126355: inhibitor of HDAC4, HDAC2, HDAC6
CHEMBL189497: inhibitor of HDAC4, HDAC2, HDAC6
CHEMBL142254: inhibitor of HDAC4, HDAC2, HDAC6
CHEMBL143336: inhibitor of HDAC4, HDAC2, HDAC6
CHEMBL428737: inhibitor of HDAC4, HDAC6
CHEMBL238829: inhibitor of HDAC4, HDAC6
CHEMBL393961: inhibitor of HDAC4, HDAC6
CHEMBL393260: inhibitor of HDAC4, HDAC6
CHEMBL393464: inhibitor of HDAC4, HDAC6
AGN-PC-008W4M: inhibitor of HDAC4, HDAC6
CHEMBL238587: inhibitor of HDAC4, HDAC6
CHEMBL238596: inhibitor of HDAC4, HDAC6
CHEMBL241555: inhibitor of HDAC4, HDAC6
CHEMBL394261: inhibitor of HDAC4, HDAC6
CHEMBL393261: inhibitor of HDAC4, HDAC6
CHEMBL390991: inhibitor of HDAC4, HDAC6
CHEMBL391383: inhibitor of HDAC4, HDAC6
